GO term: pericentric heterochromatin
Species: Bos taurus
Database: Gene Ontology annotations
Description: Heterochromatin that is located adjacent to the CENP-A rich centromere 'central core' and characterized by methylated H3 histone at lysine 9 (H3K9me2/H3K9me3).
Identifier: GO:0005721
Synonyms: centric heterochromatin; centromeric heterochromatin
Parent terms: is a heterochromatin; part of chromosome, centromeric region
Aspect: cellular component
Evidence codes: IBA biological aspect of ancestor; IEA electronic annotation; ISS sequence or structural similarity

Genes annotated directly (5):
- SUV39H1 (SUV39H1 histone lysine methyltransferase): is active in, IEA; ISS
- SIRT6 (sirtuin 6): is active in, IEA
- ZNF512 (zinc finger protein 512): located in, ISS
- SUV39H2 (SUV39H2 histone lysine methyltransferase): is active in, ISS
- G2E3 (G2/M-phase specific E3 ubiquitin protein ligase): is active in, IEA

Genes annotated directly: located in, IEA (17):
ATRX, BAZ1A, BAZ1B, CENPB, CENPC, HELLS, INCENP, KDM4A, KDM4B, KMT5C, LOC524768, LRWD1, MACROH2A1, SMARCA5, SNAI1, UHRF2, ZNF618

Genes annotated directly: is active in, IBA (4):
- A0A3Q1LMY1
- A0A3Q1LTV2
- CBX1 (chromobox 1)
- CBX3 (chromobox 3)
